Gene-disease associations from all sources, text mining included, DisGeNET
Organism: Homo sapiens
Each line gives the genes, then the name.

FLNC, TNNI3, TNNT2, KIF20A, MYPN -> Other restrictive cardiomyopathy
SERPINF2 -> Other specified coagulation defects
KCNQ1, SCN5A -> Other specified conduction disorders
CNTNAP2 -> Other specified congenital malformations of brain
SLURP1 -> Other specified congenital malformations of skin
TREX1 -> Other specified degenerative diseases of nervous system
WFS1, CISD2 -> Other specified diabetes mellitus with unspecified complications
GIP -> Other specified diseases of pancreas
SERPINA6 -> Other specified disorders of adrenal gland
GLRB, SLC6A5 -> Other specified extrapyramidal and movement disorders
P2RY12 -> Other specified hemorrhagic conditions
DNMT3B -> Other specified immunodeficiencies
ODC1, HR -> Other specified nonscarring hair loss
BUD31 -> Other specified schistosomiasis
EGFR -> Other stomatitis and mucositis (ulcerative)
ADAM17, SLC9A6, SMUG1 -> Otitis Externa
FLNA, OFD1 -> Oto-Palato-digital syndrome type 1
PRRX1, OTX2, TRAPPC10, FOXH1 -> Otocephaly
FGF3 -> Otodental Dysplasia
EYA1, PAX1, DACH1, EYA4 -> Otofaciocervical Syndrome
FLNA -> Otopalatodigital Spectrum Disorder
POSTN -> Otorhinolaryngologic Diseases
ACKR3 -> Otorhinolaryngologic Neoplasms
COL11A2, COL2A1, DPP4 -> Otospondylomegaepiphyseal dysplasia
WFS1, FAM167A, FAM167A-AS1, LINC02580 -> Ototoxicity
ACHE, MRC1 -> Outbursts
G6PD -> Ovale malaria
TGFB1 -> Ovarian Adenosarcoma
PYY -> Ovarian Carcinoid Tumor
AKT1, BRCA1, LMNA, PADI4 -> Ovarian Cystadenoma
CTLA4, CD274 -> Ovarian Cystic Teratoma
BMP15 -> Ovarian Dysgenesis 2
TNFRSF8, GPC3 -> Ovarian Embryonal Carcinoma
COX1, SMN1, SMN2 -> Ovarian Fetiform Teratoma
FSHR -> Ovarian Hyperstimulation Syndrome, Familial Gestational Spontaneous
APC, CTNNB1 -> Ovarian Microcystic Stromal Tumor
GRIN2B, NPR3 -> Ovarian Reserve
TFE3 -> Ovarian Sclerosing Stromal Tumor
BRCA1, BRCA2 -> Ovarian Serous Surface Papillary Adenocarcinoma
CASC11, MIR1204 -> Ovarian Squamous Cell Carcinoma
